# GOBP_PROTEIN_FOLDING_IN_ENDOPLASMIC_RETICULUM

Organism: Homo sapiens
Source: MSigDB 2026.2.Hs, GO biological process

protein folding in endoplasmic reticulum

Members (13):
AGR2, CALR, CANX, DNAJC10, DNAJC3, ERO1A, ERO1B, ERP29, HSP90B1, HSPA5, P4HB, PDIA2, PDIA3

Exact source: GO:0034975
